# mitochondria fission pathway

Organism: Homo sapiens
Source: Rat Genome Database Pathway Ontology annotations
Evidence codes: TAS traceable author statement

The events leading to fission of mitochondria. Fission allows mitochondria to divide and grow and also to isolate and remove defective organelles.

Genes annotated directly (8):
- DNM1L (dynamin 1L): TAS PMID:21683788; TAS PMID:24442478
- FIS1 (fission, mitochondrial 1): TAS PMID:21683788; TAS PMID:24442478
- GDAP1 (ganglioside induced differentiation associated protein 1): TAS PMID:21683788; TAS PMID:24442478
- MIEF1 (mitochondrial elongation factor 1): TAS PMID:21683788; TAS PMID:24442478
- SH3GLB1 (SH3 domain containing GRB2 like, endophilin B1): TAS PMID:21683788; TAS PMID:24442478
- MIEF2 (mitochondrial elongation factor 2): TAS PMID:21683788; TAS PMID:24442478
- MFF (mitochondrial fission factor): TAS PMID:21683788; TAS PMID:24442478
- MTFP1 (mitochondrial fission process 1): TAS PMID:21683788; TAS PMID:24442478

Identifier: PW:0001998
Parent terms: part of mitochondria dynamics pathway
